Phenotype: Splenomegaly (part 2 of 2)
Species: Homo sapiens
Database: Human Phenotype Ontology gene annotations
Description: Abnormal increased size of the spleen.
Identifier: HP:0001744
Synonyms: Increased spleen size; Large spleen
Parent terms: is a Visceromegaly; is a Abnormal spleen morphology
Child terms with annotated genes: Hepatosplenomegaly (175); Fluctuating splenomegaly (2)

Genes with this phenotype in their diseases, continued:
- IL23R (interleukin 23 receptor): Behçet disease (ORPHA:117, occasional)
- CAV1: congenital generalized lipodystrophy type 3 (OMIM:612526)
- PHYH: Adult Refsum disease (ORPHA:773, frequent)
- KRAS: cardiofaciocutaneous syndrome 1 (OMIM:115150, 1/1)
- DYNC2LI1: short-rib thoracic dysplasia 15 with polydactyly (OMIM:617088)
- NPC1: Niemann-Pick disease, type C1 (OMIM:257220, 4/13)
- ALG9: ALG9-congenital disorder of glycosylation (OMIM:608776, 1/1)
- IL2RG: Omenn syndrome (ORPHA:39041, frequent)
- SHARPIN: autoinflammation with episodic fever and immune dysregulation (OMIM:620795, 1/2)
- DZIP1L: Autosomal recessive polycystic kidney disease (ORPHA:731, frequent)
- ATP7B: Wilson disease (OMIM:277900, 1/1); Wilson disease (ORPHA:905, very frequent)
- NLRP3: Muckle-Wells syndrome (ORPHA:575, very frequent); CINCA syndrome (ORPHA:1451, frequent)
- CYP27B1: Hypocalcemic vitamin D-dependent rickets (ORPHA:289157, occasional)
- SUMF1: mucosulfatidosis (OMIM:272200); Multiple sulfatase deficiency (ORPHA:585, very frequent)
- STAT4: Behçet disease (ORPHA:117, occasional)
- CASR: neonatal severe primary hyperparathyroidism (OMIM:239200); Neonatal severe primary hyperparathyroidism (ORPHA:417, very frequent)
- CAVIN1 (caveolae associated protein 1): congenital generalized lipodystrophy type 4 (OMIM:613327, 2/3)
- UFD1: 22q11.2 deletion syndrome (ORPHA:567, occasional)
- CYBC1: Chronic granulomatous disease (ORPHA:379, occasional); granulomatous disease, chronic, autosomal recessive, 5 (OMIM:618935, 1/1)
- HGSNAT: mucopolysaccharidosis type 3C (OMIM:252930, 1/11)
- CYBA: Chronic granulomatous disease (ORPHA:379, occasional); granulomatous disease, chronic, autosomal recessive, cytochrome b-negative (OMIM:233690)
- CILK1: Cranioectodermal dysplasia 6 (OMIM:621337, 1/4)
- ITPR3 (inositol 1,4,5-trisphosphate receptor type 3): immunodeficiency 133 (OMIM:621254, 1/1)
- RNASEH2A: Aicardi-Goutieres syndrome 4 (OMIM:610333)
- IGH (immunoglobulin heavy locus): Follicular lymphoma (ORPHA:545, frequent); Mantle cell lymphoma (ORPHA:52416, frequent)
- GPD1: transient infantile hypertriglyceridemia and hepatosteatosis (OMIM:614480, 3/7)
- NCF1 (neutrophil cytosolic factor 1): Chronic granulomatous disease (ORPHA:379, occasional); granulomatous disease, chronic, autosomal recessive, cytochrome b-positive, type 1 (OMIM:233700)
- CTNS: nephropathic cystinosis (OMIM:219800)
- TNFRSF13B: immunodeficiency, common variable, 2 (OMIM:240500)
- LPIN2: Majeed syndrome (ORPHA:77297, frequent)
- TCIRG1: Autosomal recessive malignant osteopetrosis (ORPHA:667, very frequent); autosomal recessive osteopetrosis 1 (OMIM:259700, 5/5)
- MYD88: Waldenström macroglobulinemia (ORPHA:33226, occasional)
- AFF4: cognitive impairment - coarse facies - heart defects - obesity - pulmonary involvement - short stature - skeletal dysplasia syndrome (OMIM:616368, 1/3)
- NLRC4: periodic fever-infantile enterocolitis-autoinflammatory syndrome (OMIM:616050, 1/1)
- ARSB: mucopolysaccharidosis type 6 (OMIM:253200, 24/28)
- PDCD1: autoimmune disease with susceptibility to mycobacterium tuberculosis (OMIM:621004, 1/1)
- NPHP3: Renal-hepatic-pancreatic dysplasia (ORPHA:294415, occasional); Renal-Hepatic-Pancreatic Dysplasia 1 (OMIM:208540, 1/2)
- MPIG6B: thrombocytopenia, anemia, and myelofibrosis (OMIM:617441, 2/4)
- DPM1: congenital disorder of glycosylation type 1E (OMIM:608799)
- BACH2: immunodeficiency 60 (OMIM:618394)
- B4GALT1 (beta-1,4-galactosyltransferase 1): B4GALT1-CDG (ORPHA:79332, occasional)
- GPC4: Simpson-Golabi-Behmel syndrome (ORPHA:373, very frequent)
- UBAC2: Behçet disease (ORPHA:117, occasional)
- GP1BB: 22q11.2 deletion syndrome (ORPHA:567, occasional)
- FAT4: Hennekam syndrome (ORPHA:2136, frequent)
- PSMG2: proteasome-associated autoinflammatory syndrome 4 (OMIM:619183, 1/1)
- PIK3CA (phosphatidylinositol-4,5-bisphosphate 3-kinase catalytic subunit alpha): CLOVES syndrome (OMIM:612918, 1/6)
- CDIN1: congenital dyserythropoietic anemia type type 1B (OMIM:615631)
- SEMA4D: Primary sclerosing cholangitis (ORPHA:171, frequent)
- GPR35: Primary sclerosing cholangitis (ORPHA:171, frequent)
- WDR1: periodic fever, immunodeficiency, and thrombocytopenia syndrome (OMIM:150550, 1/6)
- NEU1: sialidosis type 2 (OMIM:256550); Sialidosis type 1 (ORPHA:812, very frequent)
- NFKBIA: ectodermal dysplasia and immunodeficiency 2 (OMIM:612132, 1/1)
- PPARG: PPARG-related familial partial lipodystrophy (ORPHA:79083, occasional)
- IRF8: immunodeficiency 32B (OMIM:226990, 1/1)
- ABCA1: Tangier disease (OMIM:205400)
- CD28: Sézary syndrome (ORPHA:3162, frequent); Classic mycosis fungoides (ORPHA:2584, occasional)
- SLC7A7: lysinuric protein intolerance (OMIM:222700)
- GNE: sialuria (OMIM:269921, 1/3)
- SOCS1: autoinflammatory syndrome with immunodeficiency (OMIM:619375, 2/10)
- ARPC5: immunodeficiency 113 with autoimmunity and autoinflammation (OMIM:620565, 2/2)
- BMP6: Symptomatic form of HFE-related hemochromatosis (ORPHA:465508, occasional)
- SKIC2: Trichohepatoenteric syndrome (ORPHA:84064, very rare)
- NCF4: Chronic granulomatous disease (ORPHA:379, occasional)
- UROS: congenital erythropoietic porphyria (OMIM:263700, 2/2); Congenital erythropoietic porphyria (ORPHA:79277, occasional)
- GIMAP5 (GTPase, IMAP family member 5): portal hypertension, noncirrhotic, 2 (OMIM:619463, 9/9)
- SH2B3: primary familial polycythemia due to EPO receptor mutation (OMIM:133100); Essential thrombocythemia (ORPHA:3318, frequent); thrombocythemia 1 (OMIM:187950, 1/5); 1 more
- MICU1: proximal myopathy with extrapyramidal signs (OMIM:615673, 1/8)
- BSCL2: congenital generalized lipodystrophy type 2 (OMIM:269700)
- TALDO1 (transaldolase 1): transaldolase deficiency (OMIM:606003)
- TPP2: Autoimmune hemolytic anemia-autoimmune thrombocytopenia-primary immunodeficiency syndrome due to TPP2 deficiency (ORPHA:444463, frequent)
- ASAH1: Farber lipogranulomatosis (OMIM:228000)
- TNFSF11: Autosomal recessive malignant osteopetrosis (ORPHA:667, very frequent)
- MPV17: mitochondrial DNA depletion syndrome 6 (hepatocerebral type) (OMIM:256810, 3/7)
- CFAP410: axial spondylometaphyseal dysplasia (OMIM:602271, 2/11)
- TBXAS1 (thromboxane A synthase 1): Ghosal hematodiaphyseal dysplasia (ORPHA:1802, occasional)
- GLRX5: sideroblastic anemia 3 (OMIM:616860)
- CASP10: Autoimmune lymphoproliferative syndrome (ORPHA:3261, very frequent); autoimmune lymphoproliferative syndrome type 2A (OMIM:603909, 1/1)
- PHKG2: Glycogen storage disease due to liver phosphorylase kinase deficiency (ORPHA:264580, very rare); glycogen storage disease IXc (OMIM:613027)
- PSAP: combined PSAP deficiency (OMIM:611721, 2/2); Gaucher disease due to saposin C deficiency (OMIM:610539, 3/3); Encephalopathy due to prosaposin deficiency (ORPHA:139406, very frequent)
- SMPD1: Niemann-Pick disease type A (OMIM:257200); Chronic visceral acid sphingomyelinase deficiency (ORPHA:77293, frequent); Niemann-Pick disease type B (OMIM:607616, 14/15)
- MST1: Primary sclerosing cholangitis (ORPHA:171, frequent)
- GYPC: Hereditary elliptocytosis (ORPHA:288, occasional)
- TYMS: Dyskeratosis congenita (ORPHA:1775, occasional)
- UNC13D: Familial hemophagocytic lymphohistiocytosis (ORPHA:540, frequent)
- CTC1: Dyskeratosis congenita (ORPHA:1775, occasional)
- CLPB (ClpB family mitochondrial disaggregase): neutropenia, severe congenital, 9, autosomal dominant (OMIM:619813, 2/10)
- OAS1: pulmonary alveolar proteinosis with hypogammaglobulinemia (OMIM:618042, 4/4)
- GPI: Hemolytic anemia due to glucophosphate isomerase deficiency (ORPHA:712, frequent); hemolytic anemia due to glucophosphate isomerase deficiency (OMIM:613470)
- NAGLU: mucopolysaccharidosis type 3B (OMIM:252920)
- UBR1: Johanson-Blizzard syndrome (OMIM:243800, 1/1)
- CASK: anemia, nonspherocytic hemolytic, due to G6PD deficiency (OMIM:300908, 17/20)
- IL12A: Behçet disease (ORPHA:117, occasional); Primary biliary cholangitis (ORPHA:186, occasional)
- SPIB (Spi-B transcription factor): Primary biliary cholangitis (ORPHA:186, occasional)
- MAP2K2 (mitogen-activated protein kinase kinase 2): cardiofaciocutaneous syndrome 1 (OMIM:115150, 1/1)
- COG7: COG7-congenital disorder of glycosylation (OMIM:608779, 2/2)
- CCR1: Behçet disease (ORPHA:117, occasional)
- VPS13A: Choreoacanthocytosis (ORPHA:2388, occasional)
- PTCRA: immunodeficiency 126, susceptibility to (OMIM:620931, 2/2)
- PLEKHM1: osteopetrosis, autosomal dominant 3 (OMIM:618107, 1/1)
- IFT172: short-rib thoracic dysplasia 10 with or without polydactyly (OMIM:615630)
- SKIC3: Trichohepatoenteric syndrome (ORPHA:84064, very rare); trichohepatoenteric syndrome 1 (OMIM:222470, 2/9)
- ERBB3 (erb-b2 receptor tyrosine kinase 3): Familial Erythroleukemia (OMIM:133180)
- IL7R: Omenn syndrome (ORPHA:39041, frequent); immunodeficiency 104 (OMIM:608971)
- OCLN: pseudo-TORCH syndrome 1 (OMIM:251290)
- CLDN1: Neonatal ichthyosis-sclerosing cholangitis syndrome (ORPHA:59303, very frequent); neonatal ichthyosis-sclerosing cholangitis syndrome (OMIM:607626, 2/4)
- PIGM: hypercoagulability syndrome due to glycosylphosphatidylinositol deficiency (OMIM:610293, 2/3)
- PSMB9: proteasome-associated autoinflammatory syndrome 6 (OMIM:620796, 1/3)
- TP53: Essential thrombocythemia (ORPHA:3318, frequent)
- PIK3C2A: oculocerebrodental syndrome (OMIM:618440)
- ADAR: Aicardi-Goutieres syndrome 6 (OMIM:615010, 1/14)
- GNPTAB: mucolipidosis type II (OMIM:252500); Mucolipidosis type II (ORPHA:576, very rare)
- SNX14: autosomal recessive spinocerebellar ataxia 20 (OMIM:616354, 5/22)
- DGUOK: mitochondrial DNA depletion syndrome 3 (hepatocerebral type) (OMIM:251880); portal hypertension, noncirrhotic (OMIM:617068, 8/8)
- RHAG: overhydrated hereditary stomatocytosis (OMIM:185000); Overhydrated hereditary stomatocytosis (ORPHA:3203, occasional)
- SERPINA1 (serpin family A member 1): alpha 1-antitrypsin deficiency (OMIM:613490, 1/1)
- AP3B1 (adaptor related protein complex 3 subunit beta 1): Hermansky-Pudlak syndrome 2 (OMIM:608233, 3/3)
- ATP8B1 (ATPase phospholipid transporting 8B1): progressive familial intrahepatic cholestasis type 3 (OMIM:602347, 2/2); progressive familial intrahepatic cholestasis type 1 (OMIM:211600)
- BCL6 (BCL6 transcription repressor): Follicular lymphoma (ORPHA:545, frequent)
- FUCA1: fucosidosis (OMIM:230000)
- DHCR7: Smith-Lemli-Opitz syndrome (OMIM:270400, 1/1)
- SLC4A1: cryohydrocytosis (OMIM:185020); Hereditary spherocytosis (ORPHA:822, frequent); hereditary spherocytosis type 4 (OMIM:612653, 1/1); 2 more
- NOTCH2: Hajdu-Cheney syndrome (ORPHA:955, occasional)
- LRBA: combined immunodeficiency due to LRBA deficiency (OMIM:614700, 9/10)
- GATA1: beta-thalassemia-X-linked thrombocytopenia syndrome (OMIM:314050); Beta-thalassemia-X-linked thrombocytopenia syndrome (ORPHA:231393, very frequent); Congenital erythropoietic porphyria (ORPHA:79277, occasional)
- STX11: familial hemophagocytic lymphohistiocytosis 4 (OMIM:603552, 21/21); Familial hemophagocytic lymphohistiocytosis (ORPHA:540, frequent)
- IL2RB: immunodeficiency 63 with lymphoproliferation and autoimmunity (OMIM:618495)
- YME1L1 (YME1 like 1 ATPase): optic atrophy 11 (OMIM:617302, 2/4)
- MVK: Mevalonic aciduria (ORPHA:29, very frequent); hyperimmunoglobulinemia D with periodic fever (OMIM:260920, 42/60)
- SLCO2A1: Pachydermoperiostosis (ORPHA:2796, occasional)
- CYP7B1: congenital bile acid synthesis defect 3 (OMIM:613812, 1/1)
- IRF1: immunodeficiency 117 (OMIM:620668, 1/2)
- ERCC8: Cockayne syndrome type 3 (ORPHA:90324, very rare); Cockayne syndrome type 1 (OMIM:216400)
- COMT: 22q11.2 deletion syndrome (ORPHA:567, occasional)
- NLRP12 (NLR family pyrin domain containing 12): familial cold autoinflammatory syndrome 2 (OMIM:611762, 2/3)
- PKLR: Hemolytic anemia due to red cell pyruvate kinase deficiency (ORPHA:766, very frequent); pyruvate kinase deficiency of red cells (OMIM:266200, 2/2)
- FOCAD: liver disease, severe congenital (OMIM:619991, 10/14)
- SLC17A5: free sialic acid storage disease, infantile form (OMIM:269920)
- BCR: Chronic myeloid leukemia (ORPHA:521, frequent)
- IFIH1: Aicardi-Goutieres syndrome 7 (OMIM:615846, 2/5)
- HJV (hemojuvelin BMP co-receptor): hemochromatosis type 2A (OMIM:602390)
- FOXP3: Immune dysregulation-polyendocrinopathy-enteropathy-X-linked syndrome (ORPHA:37042, very rare)
- RHD: Rh isoimmunization (OMIM:619462)
- SRSF2: Systemic mastocytosis with associated hematologic neoplasm (ORPHA:98849, occasional)
- G6PD (glucose-6-phosphate dehydrogenase): anemia, nonspherocytic hemolytic, due to G6PD deficiency (OMIM:300908, 17/20)
- XIAP: X-linked lymphoproliferative disease due to XIAP deficiency (OMIM:300635, 9/10); X-linked lymphoproliferative disease due to SH2D1A deficiency (OMIM:308240, 2/6); X-linked lymphoproliferative disease due to XIAP deficiency (ORPHA:538934, frequent)
- ALG1: ALG1-congenital disorder of glycosylation (OMIM:608540, 1/1)
- SGSH: mucopolysaccharidosis type 3A (OMIM:252900, 2/110)
- PEX7: Adult Refsum disease (ORPHA:773, frequent)
- KCNN4: dehydrated hereditary stomatocytosis 2 (OMIM:616689, 3/3); Dehydrated hereditary stomatocytosis (ORPHA:3202, frequent)
- LACC1: Systemic-onset juvenile idiopathic arthritis (ORPHA:85414, occasional)
- SLC30A10: Cirrhosis-dystonia-polycythemia-hypermanganesemia syndrome (ORPHA:309854, frequent)
- RBSN: congenital myelofibrosis with anemia, neutropenia, developmental delay, and ocular abnormalities (OMIM:620939, 1/3)
- ABCB4: progressive familial intrahepatic cholestasis type 3 (OMIM:602347, 2/2)
- SPTA1 (spectrin alpha, erythrocytic 1): Hereditary elliptocytosis (ORPHA:288, occasional); Hereditary spherocytosis (ORPHA:822, frequent)
- ABCD3: congenital bile acid synthesis defect 5 (OMIM:616278, 1/1)
- TNFRSF13C: immunodeficiency, common variable, 2 (OMIM:240500)
- NRAS: Langerhans cell histiocytosis (ORPHA:389, frequent); autoimmune lymphoproliferative syndrome type 4 (OMIM:614470)
- GLB1: GM1 gangliosidosis type 1 (OMIM:230500, 104/122)
- SLC29A3: H syndrome (OMIM:602782, 8/12)
- INSR: Donohue syndrome (OMIM:246200, 1/3)
- C4A: Behçet disease (ORPHA:117, occasional)
- DCDC2: nephronophthisis 19 (OMIM:616217, 2/2); isolated neonatal sclerosing cholangitis (OMIM:617394, 5/7)
- ARVCF: 22q11.2 deletion syndrome (ORPHA:567, occasional)
- RASGRP1: immunodeficiency 64 (OMIM:618534, 1/1)
- TNFRSF11A (TNF receptor superfamily member 11a): autosomal recessive osteopetrosis 7 (OMIM:612301, 3/8)
- IL12A-AS1: Behçet disease (ORPHA:117, occasional)
- PNPLA2: Primary triglyceride deposit cardiomyovasculopathy (ORPHA:565612, very rare)
- AGA: Aspartylglucosaminuria (ORPHA:93, occasional)
- NUDCD3: Omenn syndrome (ORPHA:39041, frequent)
- TERC: Dyskeratosis congenita (ORPHA:1775, occasional)
- TRAF3: immunodeficiency 132B (OMIM:621096, 6/6)
- ADA (adenosine deaminase): Omenn syndrome (ORPHA:39041, frequent); severe combined immunodeficiency, autosomal recessive, T cell-negative, B cell-negative, NK cell-negative, due to adenosine deaminase deficiency (OMIM:102700)
- HK1: non-spherocytic hemolytic anemia due to hexokinase deficiency (OMIM:235700)
- COG6: COG6-congenital disorder of glycosylation (OMIM:614576, 7/9)
- CTLA4: Autoimmune lymphoproliferative syndrome due to CTLA4 haploinsuffiency (ORPHA:436159, frequent); autoimmune lymphoproliferative syndrome due to CTLA4 haploinsufficiency (OMIM:616100, 6/12); Sézary syndrome (ORPHA:3162, frequent); 1 more
- TGFB1: Camurati-Engelmann disease (ORPHA:1328, occasional)
- BTNL2: sarcoidosis, susceptibility to, 2 (OMIM:612387)
- TERT: Dyskeratosis congenita (ORPHA:1775, occasional)
- BMP2: hemochromatosis type 1 (OMIM:235200)
- LCAT: Fish-eye disease (ORPHA:79292, occasional)
- PSMB4: proteasome-associated autoinflammatory syndrome 3 (OMIM:617591)
- LMNA: Autosomal semi-dominant severe lipodystrophic laminopathy (ORPHA:280365, occasional); Familial partial lipodystrophy, Dunnigan type (ORPHA:2348, occasional); familial partial lipodystrophy, Dunnigan type (OMIM:151660, 2/2)
- OTC: Ornithine transcarbamylase deficiency (ORPHA:664, very frequent)
- HMBS: ENCEPHALOPATHY, PORPHYRIA-RELATED (OMIM:620704, 2/3)
- SCARB2: Gaucher disease type 1 (ORPHA:77259, very frequent)
- WDR35: cranioectodermal dysplasia 2 (OMIM:613610)
- HBG2: Hereditary persistence of fetal hemoglobin-beta-thalassemia syndrome (ORPHA:46532, very frequent); Hereditary persistence of fetal hemoglobin-sickle cell disease syndrome (ORPHA:251380, occasional)
- JMJD1C: 22q11.2 deletion syndrome (ORPHA:567, occasional)
- IL10: Behçet disease (ORPHA:117, occasional)
- PARN: Dyskeratosis congenita (ORPHA:1775, occasional)
- PRF1: familial hemophagocytic lymphohistiocytosis 2 (OMIM:603553, 109/111); Familial hemophagocytic lymphohistiocytosis (ORPHA:540, frequent)
- USB1: poikiloderma with neutropenia (OMIM:604173, 5/6); Dyskeratosis congenita (ORPHA:1775, occasional)
- SLC39A4: acrodermatitis enteropathica (OMIM:201100)
- ICOS: immunodeficiency, common variable, 2 (OMIM:240500)
- XK: XK-related neurodegenerative disease (OMIM:300842, 5/13)
- AP3D1: Hermansky-Pudlak syndrome 10 (OMIM:617050, 1/1)
- MKS1: Meckel syndrome, type 1 (OMIM:249000)
- ATRX: Alpha-thalassemia-myelodysplastic syndrome (ORPHA:231401, occasional)
- TPI1: triosephosphate isomerase deficiency (OMIM:615512)
- APOE: sea-blue histiocyte syndrome (OMIM:269600, 2/2)
- WAS: Wiskott-Aldrich syndrome (OMIM:301000, 1/1)
- HBA2: Hemoglobin Bart's fetalis syndrome (ORPHA:163596, frequent); hemoglobin H disease (OMIM:613978)
- HBB (hemoglobin subunit beta): Hemoglobin C-beta-thalassemia syndrome (ORPHA:231242, very frequent); Hereditary persistence of fetal hemoglobin-beta-thalassemia syndrome (ORPHA:46532, very frequent); Beta-thalassemia major (ORPHA:231214, frequent); 7 more
- TNPO3: Primary biliary cholangitis (ORPHA:186, occasional)
- LYST (lysosomal trafficking regulator): Chédiak-Higashi syndrome (ORPHA:167, frequent); Chediak-Higashi syndrome (OMIM:214500, 2/4)
- ABCG5: Sitosterolemia (ORPHA:2882, frequent)
- MMEL1: Primary biliary cholangitis (ORPHA:186, occasional)
- MAGT1: X-linked immunodeficiency with magnesium defect, Epstein-Barr virus infection and neoplasia (OMIM:300853, 4/4)
- GPIHBP1: hyperlipoproteinemia, type 1D (OMIM:615947, 1/1)
- SOX10: Peripheral demyelinating neuropathy-central dysmyelinating leukodystrophy-Waardenburg syndrome-Hirschsprung disease (ORPHA:163746, occasional)
- ZAP70: combined immunodeficiency due to ZAP70 deficiency (OMIM:269840)
- MIF: Systemic-onset juvenile idiopathic arthritis (ORPHA:85414, occasional)
- RIPK1 (receptor interacting serine/threonine kinase 1): autoinflammation with episodic fever and lymphadenopathy (OMIM:618852, 7/12)
- ANK1: 8p11.2 deletion syndrome (ORPHA:251066, occasional); hereditary spherocytosis type 1 (OMIM:182900, 6/13); Hereditary spherocytosis (ORPHA:822, frequent)
- GP1BA: Bernard-Soulier syndrome, type A2, autosomal dominant (OMIM:153670)
- TCF4: Primary sclerosing cholangitis (ORPHA:171, frequent)

Genes in whose patients this phenotype was looked for and not seen (8):
- ICOS : immunodeficiency, common variable, 1 (OMIM:607594, 0/4)
- FYB1 (FYN binding protein 1): thrombocytopenia 3 (OMIM:273900, 0/5)
- GNPTAB : mucolipidosis type III, alpha/beta (OMIM:252600, 0/1)
- PNPLA2 : neutral lipid storage myopathy (OMIM:610717, 0/3)
- PIBF1 (progesterone immunomodulatory binding factor 1): Joubert syndrome 33 (OMIM:617767, 0/6)
- BPGM (bisphosphoglycerate mutase): hemolytic anemia due to diphosphoglycerate mutase deficiency (OMIM:222800, 0/1)
- IKZF2 (IKAROS family zinc finger 2): immunodysregulation with variable immunodeficiency and autoimmunity (OMIM:621233, 0/1)
- GLB1 : GM1 gangliosidosis type 2 (OMIM:230600, 0/1); GM1 gangliosidosis type 3 (OMIM:230650, 0/3)

Further genes annotated to more specific terms (67):
ANKRD55, BRCA1, BRCA2, CA2, CD247, CD3D, CD3E, CD70, CDKN2A, CFTR, COG1, COG5, COPZ1, CTSA, CTSK, DLK1, DNASE2, FARSA, FCGR2A, FDXR, FGFR2, FLVCR1, FOXN1, GALK1, GBE1,
GCLC, GNB2, HEXB, IARS1, IFT140, IKBKG, IL27RA, IL2RA, IL6ST, JAK1, JAK3, KIF3B, LSM11, MEG3, MOGS, NCKAP1L, PALB2, PALLD, PHEX, PSTPIP1, PTPN2, PTPN22, PTPRC, RABL3, RAC2,
RBM8A, RHCE, RNASEH2B, RNASEH2C, RNU7-1, RTL1, SAMHD1, SLC25A13, SMAD4, SP110, STAT3, TFE3, TMEM63B, TULP3, VPS11, ZNF699, ZNFX1
